# negative regulation of mitochondrial membrane permeability involved in apoptotic process (GO:1902109)

Organism: Homo sapiens
Source: miEAA, GO Annotations indirect mature

microRNAs (64):
- hsa-miR-1193
- hsa-miR-1224-3p
- hsa-miR-1234-3p
- hsa-miR-124-3p
- hsa-miR-1273h-5p
- hsa-miR-140-3p
- hsa-miR-143-5p
- hsa-miR-149-3p
- hsa-miR-150-5p
- hsa-miR-155-5p
- hsa-miR-186-3p
- hsa-miR-186-5p
- hsa-miR-1909-3p
- hsa-miR-1914-5p
- hsa-miR-1976
- hsa-miR-2392
- hsa-miR-24-3p
- hsa-miR-26b-5p
- hsa-miR-30b-3p
- hsa-miR-30c-1-3p
- hsa-miR-30c-2-3p
- hsa-miR-3122
- hsa-miR-3689a-3p
- hsa-miR-3689b-3p
- hsa-miR-3689c
- hsa-miR-378a-5p
- hsa-miR-383-3p
- hsa-miR-3913-5p
- hsa-miR-4282
- hsa-miR-4284
- hsa-miR-4452
- hsa-miR-450a-1-3p
- hsa-miR-4518
- hsa-miR-4728-5p
- hsa-miR-498-5p
- hsa-miR-5693
- hsa-miR-5700
- hsa-miR-6132
- hsa-miR-640
- hsa-miR-6499-3p
- hsa-miR-6513-5p
- hsa-miR-6722-3p
- hsa-miR-6757-5p
- hsa-miR-6776-5p
- hsa-miR-6778-3p
- hsa-miR-6779-5p
- hsa-miR-6780a-5p
- hsa-miR-6785-5p
- hsa-miR-6788-5p
- hsa-miR-6790-3p
- hsa-miR-6793-3p
- hsa-miR-6799-5p
- hsa-miR-6821-3p
- hsa-miR-6836-5p
- hsa-miR-6843-3p
- hsa-miR-6844
- hsa-miR-6848-3p
- hsa-miR-6883-5p
- hsa-miR-6889-3p
- hsa-miR-7106-5p
- hsa-miR-7107-5p
- hsa-miR-7977
- hsa-miR-887-5p
- hsa-miR-9-5p
